# very long-chain fatty acid metabolic process (GO:0000038)

Organism: Mus musculus
Source: miEAA, GO Annotations indirect mature

microRNAs (36):
mmu-miR-466j mmu-miR-466n-5p mmu-miR-1900 mmu-miR-466k mmu-miR-210-3p mmu-miR-24-3p mmu-miR-34b-5p mmu-miR-181a-5p mmu-miR-129-5p mmu-miR-149-5p mmu-miR-466l-5p mmu-miR-466m-5p mmu-miR-1971 mmu-miR-1306-5p mmu-miR-3966 mmu-miR-297a-5p mmu-miR-3110-5p mmu-miR-466h-5p mmu-miR-501-5p mmu-miR-541-5p mmu-miR-9-5p mmu-miR-15a-5p mmu-miR-466d-5p mmu-miR-466f mmu-miR-1897-5p
mmu-miR-709 mmu-miR-7b-5p mmu-miR-5125 mmu-miR-345-3p mmu-miR-340-5p mmu-miR-362-5p mmu-miR-669m-5p mmu-miR-466i-5p mmu-miR-298-5p mmu-miR-1981-5p mmu-miR-1896
